Pathway: Negative epigenetic regulation of rRNA expression
Species: Rattus norvegicus
Database: Reactome, Enrichment Map gene sets
Identifier: 10185539
Note: members projected from human orthologs

Genes (22):
- ENSRNOG00000062927
- ENSRNOG00000066901
- H2ab2 (H2A.B variant histone 2)
- H2ac10 (H2A clustered histone 10)
- H2ac18 (H2A clustered histone 18)
- H2ac4 (H2A clustered histone 4)
- H2aj (H2A.J histone)
- H2ax (H2A.X variant histone)
- H2az2 (H2A.Z variant histone 2)
- H2bc1 (H2B clustered histone 1)
- H2bc12 (H2B clustered histone 12)
- H2bc27 (H2B clustered histone 27)
- H3c15 (H3 clustered histone 15)
- H3f3b (H3.3 histone B)
- H4c1 (H4 clustered histone 1)
- Hist1h2bc
- Hist1h2bo (histone cluster 1 H2B family member O)
- Hist1h2bq (histone cluster 1 H2B family member Q)
- Mbd2 (methyl-CpG binding domain protein 2)
- Rrp8 (ribosomal RNA processing 8)
- Sirt1 (sirtuin 1)
- Suv39h1 (SUV39H1 histone lysine methyltransferase)
